Organism: Homo sapiens
Source: Enrichr library Jensen DISEASES
Set type: genes associated with a disease
Resource: http://diseases.jensenlab.org/

Genes (24):
AIPL1, CEP290, CNGA3, CRB1, CRX, GDF6, GUCY2D, IFT54, IMPDH1, IQCB1, KCNJ13, LCA5, LRAT, MYO7A, NMNAT1, NPHP4, RD3, RDH12, RPE65, RPGRIP1, SDCCAG8, SPATA7, TULP1, WDR19

Set: Leber congenital amaurosis
